Organism: Macaca mulatta
Source: Gene Ontology annotations
Aspect: biological process
Evidence codes: IEA electronic annotation

Genes annotated directly (1):
- TAF10 (TATA-box binding protein associated factor 10): involved in, IEA

GO term: SAGA complex assembly
The aggregation, arrangement and bonding together of a set of components to form a SAGA complex, a SAGA-type histone acetyltransferase complex that contains Spt8 (in budding yeast) or a homolog thereof.
Identifier: GO:0036285
Synonyms: SAGA complex formation
Parent terms: is a protein-containing complex assembly
